# lipid antigen binding

Organism: Homo sapiens
Source: Gene Ontology annotations
Aspect: molecular function
Evidence codes: IBA biological aspect of ancestor; IDA direct assay

Binding to a lipid antigen.

Genes annotated directly (2):
- CD1D (CD1d molecule): enables, IDA PMID:19124746; IDA PMID:21802320
- PSAP (prosaposin): enables, IBA

Further genes annotated to more specific terms (4):
CD1B CD1C CD1A CD1E

Identifier: GO:0030882
Parent terms: is a antigen binding; is a lipid binding
Child terms with annotated genes: endogenous lipid antigen binding (5); exogenous lipid antigen binding (5)
